Organism: Schizosaccharomyces pombe
Source: PomBase single-locus phenotype annotations

Genes whose perturbation gives this phenotype (6):
- bot1 (mitochondrial ribosomal protein subunit S45): bot1+ (wild_type, Overexpression, Other) PMID:18245278
- git3 (G-protein-coupled receptor Git3): git3delta (deletion, Substance quantification) PMID:19266076
- mgr3 (TPR repeat-containing protein): mgr3delta (deletion, Other) PMID:35820914
- pka1 (cAMP-dependent protein kinase catalytic subunit Pka1): pka1delta (deletion, Substance quantification) PMID:19266076
- qtr2 (queuine tRNA-ribosyltransferase accessory subunit Qtrtd1/Qtr2): qtr2delta (deletion, cell growth assay) PMID:30715423
- yme1 (i-AAA protease Yme1): yme1delta (deletion, Other) PMID:35820914

Phenotype: increased cellular respiration
A cellular process phenotype observed in the vegetative growth phase of the life cycle in which the occurrence of cellular respiration is increased.
Identifier: FYPO:0000565
Synonyms: increased cellular respiration during vegetative growth; increased respiratory metabolism
Parent terms: is a abnormal cellular respiration
